# interleukin-1 type I receptor antagonist activity

Organism: Mus musculus
Source: Gene Ontology annotations
Aspect: molecular function
Evidence codes: IEA electronic annotation; ISO sequence orthology

Blocks the binding of interleukin-1 to interleukin-1 type I receptors.

Genes annotated directly (1):
- Il1rn (interleukin 1 receptor antagonist): enables, IEA; ISO

Identifier: GO:0045352
Synonyms: IL-1ra type I
Parent terms: is a interleukin-1 receptor antagonist activity
